# Hypokinesia

Organism: Homo sapiens
Source: Harmonizome dataset CTD Gene-Disease Associations
Set type: disease
Association: gene-disease associations by manual literature curation
Measurement: association by literature curation

Abnormally diminished motor activity. In contrast to paralysis, hypokinesia is not characterized by a lack of motor strength, but rather by a poverty of movement. The typical habitual movements (e.g., folding the arms, crossing the legs) are reduced in frequency. (Human Phenotype Ontology, HP_0002375)

Genes (620):
APOD, OPRL1, GCH1, FOS, DRD2, BDNF, TH, CAT, CYP3A4, PRL, MAPK1, MAPK3, BCL2, BAX, CASP3, TNF, ACHE, ABCB1, SLC6A3, CRH, TP53, CREB1, SOD1, DRD1, PENK,
EGR1, JUN, SLC22A2, SOD2, DRD3, POMC, AKT1, GSK3B, CYP2B6, GFAP, NPY, NOS2, NR3C1, GAD1, GNAI2, CYP1A2, RELA, SLC18A2, DBH, CYP2C19, PPP1R1B, KCNH2, MAOA, MAOB, ARC,
CYP2D6, IL1B, TAC1, DDC, LHB, NFKB1, NTRK2, IFNG, NR1I2, FOSB, STAR, HTR2C, CYP1A1, FSHB, CDK5, HMOX1, JUNB, SLC6A4, GSTP1, STAT3, MAPK8, CYP2E1, ESR1, HSPA5, INS,
COMT, LDLR, AVP, VEGFA, MYC, RELN, HMGCS1, NFKBIA, FAS, GSR, PTGS2, ADORA2A, NFE2L2, GH1, GPX1, SCN10A, CASP9, OPRM1, HINT1, SNCA, CHGA, GDNF, CASP7, CES2, IL6,
CAMK2A, IL2, CYP11A1, RGS2, GRIN1, HTR1A, HTR2A, SREBF1, CASP1, CCND1, ODC1, TGFB1, RGS9, PVALB, NUPR1, HSPA8, EGR2, GAPDH, HTR7, SCN1B, DDIT3, PDYN, BNIP3, GABRA1, CHRNA4,
CEBPB, VIP, BCL2L1, PARP1, NCAM1, HPCA, PRKCD, CCL2, SREBF2, ABCG2, REN, APP, FASN, SERPINE1, KCNA1, TXNIP, SLC6A2, TOMM70, SST, SLC17A7, HMGCR, ELK1, GNAS, NR4A2, IGF1,
GAL, GRIA1, NTS, MAP2, GRIK2, CYP2C8, CTSB, MAPK14, GRM1, AGT, CCK, GJA1, DRD4, TFRC, CYP2C9, EGFR, CYP2A6, GDPD3, POLA1, WIPI1, PPARGC1A, PLA2G4A, ALDH1A1, GRM5, BBC3,
GSTA4, CTNNB1, GSTA1, NOS1, NR4A1, DUSP6, SENP6, SERPINI1, ATP5F1D, ADCY5, COX7C, EDN1, MAPK9, SYT4, VGF, SRC, ALB, ITPR1, CARTPT, CAMKK2, QKI, SRP9, CDKN1B, PINK1, SLC22A1,
PHF14, EFNB3, PPP3CA, PPARG, CHRM1, GOT1, CXCL8, GSK3A, EN2, OXT, TFF1, HTR1B, G6PD, TAGLN, IL10, DNAJA2, CTSL, TRIM2, FGF2, GPT, BCHE, HRAS, GSTM1, MCL1, CYCS,
KLF6, PDIA6, ADRA2A, GCLC, AIFM1, HIF1A, YWHAB, GAD2, CP, ADCY9, GPATCH4, COQ8A, S100B, SPP1, EPO, FKBP1A, UCHL1, GRK6, GAP43, GRIA2, SHH, BIRC5, RET, ANXA5, SCD,
TPI1, FABP1, GNAI3, MTOR, MAP2K2, GNAI1, ASAH1, TXN, CYP3A5, IRS1, CALCA, CCND3, GOLGA4, S100A4, PIGC, KIF1B, NUCLEOLIN, HOMER1, PARK7, GABRB3, MAP2K1, BCAT1, CALB2, PRKCI, FN1,
SC5D, HRH1, STX4, IKBIP, VPS41, PPP2R2A, PPM1B, CES1, TTR, APOE, CYC1, XBP1, GRIN2B, VIM, NPPA, DNAJC30, NES, MAPT, CDKN1A, PGR, PRRC2A, RAB21, API5, NT5C2, WBP4,
DNAJC15, RAPGEF4, FANCG, CCL5, FKBP5, ATRX, CTSK, EIF5, SLC18A1, ADCY1, XIAP, RGS4, SLC2A2, THRB, ADORA1, PRPF38B, NR0B2, TUBB3, MMP9, IL1A, FOSL1, CALM2, LEP, SCN2A, HSP90AA1,
LRRK2, HNRNPH3, RAB3A, SLC19A1, JUND, INHA, CASP8, PNPLA4, RAD50, EPYC, PLCB1, HSPA1A, LPL, LAMB1, ARL6IP5, HSPB1, NRIP3, BET1L, REST, TOR1A, HSPA9, AKT2, CD9, KCNN2, MPO,
CBS, PRODH2, MPP7, DCXR, HSPA2, NR4A3, FOSL2, NOVA2, ACTA2, AR, GADD45A, CAMK4, IVNS1ABP, CALM1, PPARA, HSPD1, EEF1A1, ADRB1, PKLR, MANEA, PPP1CC, BBS4, CCNA2, CDC42, ERN1,
SLC22A3, FNDC4, PLEKHB1, RGS8, MED13L, BTG3, HSPA4, NPPB, PRKCA, GSTM2, EPHX1, SNAP25, EN1, PDE10A, ATG12, UROS, YIPF4, TIGD2, BUB1B, LMCD1, SERPINA3, IRAK1, DCLK1, SCN3A, ABCC2,
SLC17A6, MT1E, TFDP1, EIF2B4, ATF3, PHB1, MAPK4, PRKN, CALB1, PAIP1, NGF, UNG, SLC22A5, SLC2A1, ILKAP, NPTX2, VAMP1, PPP1R15A, S100A6, PSMC5, FNTB, CKB, EIF4EBP1, STAT6, PTPN11,
HTRA1, CREM, RNF44, OFD1, U2SURP, FOXO1, PPP2CA, CGA, TLR4, FAM234B, CNR1, MLLT1, CRYAB, SGK1, HEXA, CPN1, HES5, PPP1R2, CLU, VPS35, PNPLA2, COL6A1, SNRPD2, CCND2, FGA,
UCK2, PSMB5, RBL1, ERBB2, E2F1, IKBKG, KLHL24, GRIN2A, EIF2AK3, DRD5, EFNA2, HSPE1, SCAMP2, TRIP11, CHRNA3, YWHAE, ATF4, HTR6, ATP6V1B2, SLC47A1, PDE4A, EGR4, ID2, GRK3, PSMA7,
ANGPTL2, PAK2, CYP19A1, CPT1A, DENND10, VCAN, DUT, PHIP, SOS1, TF, DHX36, RBBP5, TUT7, ARMC10, CASP12, KCNA5, UBA52, NSF, SYP, ACBD3, UCP2, TIMP2, CAMKK1, CRHBP, TUBB4A,
AKR1C3, GJC2, PDS5B, RASD2, WRN, LCMT2, RPL5, ETFDH, PER1, NREP, FOLR1, CDH1, COL1A2, EFHD1, DDX5, RHOQ, TJP1, C11orf24, CMTM5, INTS14, ACP5, GATA4, NTAQ1, EIF2B1, BCAS4,
PRNP, ADCY7, ADAM9, VAT1, ARF1, UBC, LITAF, RANBP1, TRAP1, CCNE1, REM2, CRYZL1, NOP53, PHF3, MRPL20, RPS25, GNPTAB, RBBP9, MARS2, EIF2A, FASLG, CASP2, BID, MTHFD1, PTGS1,
STIP1, WEE1, TYMS, CALR, PRKCZ, TFAM, PPP2CB, COX7A2L, RAD1, PSMG1, PCSK1N, CEBPA, NRAP, ATP2A2, SKIC8, HSPH1, RBM12B, SLC1A1, HERPUD1, FADS1, NOS3, ERBB4, CASP6, MT2A, ADRB2,
NR1I3, SCN2B, PRKCB, TIMP3, RAD51, HSPG2, NDUFB5, FKBP8, ANGPTL6, PKN2, PITPNB, SMPD1, HPN, ETFB, NEDD4, GCLM, COL1A1, HSD11B2, UBB, IFNA1, ANXA2, DDB2, RHOA, HIGD1A, PLG,
GRM8, SEPTIN7, RAB8A, DYNC1LI2, NIN, PRMT7, SNAP23, AKT1S1, IL27RA, KDM5A, HDAC7, DKK1, GLDC, ZNF644, WDR73, RB1, AZIN1, TXNDC15, TMEM216, FAM32A

Link: http://ctdbase.org/detail.go?type=disease&acc=MESH:D018476
